neuromuscular process
Xenopus laevis, Gene Ontology annotations

Any process pertaining to the functions of the nervous and muscular systems of an organism.

Identifier: GO:0050905
Synonyms: neuromotor process; neuromuscular physiological process
Parent terms: is a nervous system process
Child terms with annotated genes: neuromuscular process controlling balance (3)
Aspect: biological process
Evidence codes: ISS sequence or structural similarity

Genes annotated directly (1):
- agtpbp1.L (ATP/GTP binding carboxypeptidase 1 L homeolog): acts upstream of or within, ISS

Further genes annotated to more specific terms (3):
- ush1g.S (Usher syndrome 1G (autosomal recessive) S homeolog)
- ush1g.L (Usher syndrome 1G (autosomal recessive) L homeolog)
- ush1c.S (USH1 protein network component harmonin S homeolog)
